Set: MP_PALE_PLACENTA
Species: Mus musculus
Database: MSigDB 2026.2.Mm, Mammalian Phenotype Ontology
Description: placenta lacking normal reddish coloration, often refers to bloodless condition
Exact source: MP:0004266

Members (16):
Slc20a1, Psph, Itgb3, Pak4, Capn2, Met, Bcl9l, Fzr1, Tlk2, Cul4b, Alkbh1, Mecom, Samd1, Ggnbp2, Fgfrl1, Ccn1
